Gene list: PMC3155287__F1
Species: Homo sapiens
Database: Harmonizome dataset PFOCR Pathway Figure Associations 2024
Description: Autophagy regulation (Pathway Figure Optical Character Recognition, )
Study: PMC3155287
Link: https://pfocr.wikipathways.org/figures/PMC3155287__F1.html
Set type: pathway
Association: protein-pathway associations extracted from figures in published literature
Measurement: association by literature curation

Genes (7):
- TSC1 (TSC complex subunit 1)
- MLST8 (MTOR associated protein MLST8)
- PTEN (phosphatase and tensin homolog)
- TSC2 (TSC complex subunit 2)
- RAF1 (Raf-1 proto-oncogene, serine/threonine kinase)
- MTOR (mechanistic target of rapamycin kinase)
- RHEB (Ras homolog, mTORC1 binding)
